sterol biosynthetic process
Candidozyma auris, Gene Ontology annotations

The chemical reactions and pathways resulting in the formation of sterols, steroids with one or more hydroxyl groups and a hydrocarbon side-chain in the molecule.

Identifier: GO:0016126
Synonyms: sterol anabolism; sterol biosynthesis; sterol formation; sterol synthesis
Parent terms: is a steroid biosynthetic process; is a sterol metabolic process
Child terms with annotated genes: ergosterol biosynthetic process (4)
Aspect: biological process
Evidence codes: IEA electronic annotation

Genes annotated directly (3):
- B9J08_000261: acts upstream of or within, IEA
- B9J08_003026: acts upstream of or within, IEA
- ERG4 (delta(24(24(1)))-sterol reductase): acts upstream of or within, IEA

Further genes annotated to more specific terms (4):
B9J08_001847, CJI97_005027, ERG3, ERG6
